Organism: Rattus norvegicus
Source: miEAA, miRBase Family precursor

microRNAs (6):
rno-mir-181a-1 rno-mir-181a-2 rno-mir-181b-1 rno-mir-181b-2 rno-mir-181c rno-mir-181d

microRNA set: mir-181
